nci-h596 cell
Homo sapiens, Harmonizome dataset TISSUES Text-mining Tissue Protein Expression Evidence Scores

Human lung adenosquamous carcinoma cell line; derived in 1983 from a tumor mass in the chest wall of a patient with adenosquamous carcinoma of the lung. (BRENDA Tissue and Enzyme Source Ontology, BTO_0002209)

Set type: tissue
Association: protein-tissue associations from automated text-mining of biomedical literature
Measurement: association by text-mining

Genes (8):
CD46 IVL CD55 CD59 IFNB1 IL1A TNF EGFR
